16289389-Table2a
Homo sapiens, Enrichr library GeneSigDB

Study: PMID:16289389
Set type: gene signatures transcribed from tables of published papers
Resource: https://pubmed.ncbi.nlm.nih.gov/22110038/

Genes (18):
BHLHE40, BTRC, CNDP2, CXCL2, ENTPD6, GPRC5A, GSE1, HSPA1A, MSRB2, NARF, NDRG1, POLR2C, PPME1, RP11-510N19.5, RPN2, SFTPA2, SFTPD, UBC
